AHNAK (Homo sapiens): relations recorded in curated interaction databases

AHNAK interacts with AAR2 (BioGRID) [PMID 28515276]; ACSM5 (IntAct/BioGRID) [PMID 30021884]; ACTB (IntAct/BioGRID) [PMID 26496610]; ACTN4 (BioGRID) [PMID 26344197]; ADARB1 (BioGRID) [PMID 32433965]; AGR2 (BioGRID) [PMID 30575818]; AHCY (IntAct/BioGRID) [PMID 28877994, 35831314]; AKT1 (HPRD) [PMID 11535620]; ALPG (IntAct/BioGRID) [PMID 28514442]; ANKRD26 (IntAct/BioGRID) [PMID 30021884]; ANLN (BioGRID) [PMID 31586073]; ANXA2 (IntAct/BioGRID) [PMID 30021884, 35831314]; APEX1 (BioGRID) [PMID 28986522]; ARF6 (BioGRID) [PMID 35844135]; ARHGAP21 (IntAct/BioGRID) [PMID 32203420]; ARHGAP36 (BioGRID) [PMID 32203420]; ARHGDIA (BioGRID) [PMID 26344197]; ARL13B (BioGRID) [PMID 35844135]; ARL14 (BioGRID) [PMID 35844135]; ARL15 (BioGRID) [PMID 35844135]; ARL4C (BioGRID) [PMID 35844135]; ARMH4 (IntAct/BioGRID) [PMID 30021884]; ASNS (BioGRID) [PMID 26344197]; ATF2 (IntAct/BioGRID) [PMID 22304920]; ATP4A (BioGRID) [PMID 17255364].
AHNAK interacts with AURKB (BioGRID) [PMID 31586073]; AXL (BioGRID) [PMID 35022314]; BAG2 (BioGRID) [PMID 22863883]; BAG5 (BioGRID) [PMID 32850835]; BAP1 (BioGRID) [PMID 35446349]; BMI1 (IntAct) [PMID 34316702]; BRCA1 (BioGRID) [PMID 26831064]; BRD4 (BioGRID) [PMID 32416067]; BTF3 (BioGRID) [PMID 33644029]; C2CD5 (IntAct/BioGRID) [PMID 30021884]; CACYBP (BioGRID) [PMID 35831314]; CAPZA2 (IntAct/BioGRID) [PMID 26496610]; CCDC8 (BioGRID) [PMID 24711643]; CCT5 (BioGRID) [PMID 26344197]; CDC42 (BioGRID) [PMID 26344197]; CDC42EP1 (BioGRID) [PMID 33961781]; CDC5L (IntAct/BioGRID) [PMID 20467437]; CDH1 (BioGRID) [PMID 25468996]; CDK2 (BioGRID) [PMID 21319273]; CDK5RAP2 (BioGRID) [PMID 29162697]; CDKN2A (HPRD) [PMID 16582619]; CERS2 (BioGRID) [PMID 33961781]; CFTR (IntAct/BioGRID) [PMID 26618866, 36012204]; CHD4 (IntAct/BioGRID) [PMID 30021884]; CHMP4B (BioGRID) [PMID 31586073].
AHNAK interacts with CHMP4C (BioGRID) [PMID 31586073]; CIT (BioGRID) [PMID 31586073]; CLDN4 (BioGRID) [PMID 36237976]; CNST (IntAct/BioGRID) [PMID 30021884]; COMMD3 (IntAct/BioGRID) [PMID 30833792]; CTBP1 (IntAct) [PMID 31041561]; CTTN (IntAct/BioGRID) [PMID 28877994, 35831314]; CUL7 (BioGRID) [PMID 24711643]; CYLD (BioGRID) [PMID 27591049]; DCPS (BioGRID) [PMID 29478914]; DCUN1D5 (IntAct/BioGRID) [PMID 30021884]; DIS3 (IntAct/BioGRID) [PMID 30021884]; DMD (BioGRID) [PMID 22937058]; DNAJC28 (IntAct/BioGRID) [PMID 30021884]; DOCK11 (IntAct/BioGRID) [PMID 30021884]; DSP (BioGRID) [PMID 35831314]; DTX3 (BioGRID) [PMID 33403043]; DUX4 (BioGRID) [PMID 26816005]; DYRK1A (BioGRID) [PMID 30979931]; ECT2 (BioGRID) [PMID 31586073]; EEF1A1 (BioGRID) [PMID 26344197]; EEF1B2 (BioGRID) [PMID 26344197]; EEF1D (BioGRID) [PMID 26344197]; EEF2 (BioGRID) [PMID 26344197, 35831314]; EFTUD2 (BioGRID) [PMID 28515276].
AHNAK interacts with EGFR (IntAct/BioGRID) [PMID 20029029, 24189400, 31980649]; EMC1 (BioGRID) [PMID 27342126]; EMC2 (BioGRID) [PMID 27342126]; ESR1 (IntAct/BioGRID) [PMID 21182205]; EZH2 (BioGRID) [PMID 27634302, 36517590]; EZR (IntAct/BioGRID) [PMID 14625392, 29568061]; FAM136A (IntAct/BioGRID) [PMID 30021884]; FAM20C (IntAct) [PMID 22582013]; FANCD2 (BioGRID) [PMID 31180492]; FBXO43 (BioGRID) [PMID 34645483]; FBXW7 (BioGRID) [PMID 33658012]; FGD5 (BioGRID) [PMID 33762435]; FLCN (BioGRID) [PMID 28656962]; FLNA (BioGRID) [PMID 35831314]; FLNB (BioGRID) [PMID 26344197, 35831314]; FMNL1 (BioGRID) [PMID 23182705]; FMR1 (BioGRID) [PMID 29395067]; FN1 (IntAct/BioGRID) [PMID 19738201]; FOLR1 (BioGRID) [PMID 34185411]; FOXO1 (BioGRID) [PMID 36964488]; GABARAPL1 (IntAct) [PMID 20562859]; GALK2 (IntAct/BioGRID) [PMID 28514442]; GALNTL5 (IntAct/BioGRID) [PMID 30021884]; GBF1 (BioGRID) [PMID 31519766]; GJB7 (IntAct/BioGRID) [PMID 28514442].
AHNAK interacts with GORASP2 (BioGRID) [PMID 26344197]; GPR141 (IntAct/BioGRID) [PMID 28514442]; GRB2 (BioGRID) [PMID 19380743]; GRK7 (IntAct/BioGRID) [PMID 32707033]; GRPEL1 (BioGRID) [PMID 26344197]; H2BC21 (IntAct/BioGRID) [PMID 30021884]; H2BC3 (BioGRID) [PMID 27248496]; H2BC9 (IntAct/BioGRID) [PMID 30021884]; H3-4 (IntAct/BioGRID) [PMID 30021884]; H4C1 (BioGRID) [PMID 27248496, 30804502]; H4C11 (BioGRID) [PMID 27248496, 30804502]; H4C12 (BioGRID) [PMID 27248496, 30804502]; H4C13 (BioGRID) [PMID 27248496, 30804502]; H4C14 (BioGRID) [PMID 27248496, 30804502]; H4C15 (BioGRID) [PMID 27248496, 30804502]; H4C16 (BioGRID) [PMID 27248496, 30804502]; H4C2 (BioGRID) [PMID 27248496, 30804502]; H4C3 (BioGRID) [PMID 27248496, 30804502]; H4C4 (BioGRID) [PMID 27248496, 30804502]; H4C5 (BioGRID) [PMID 27248496, 30804502]; H4C6 (BioGRID) [PMID 27248496, 30804502]; H4C8 (BioGRID) [PMID 27248496, 30804502]; H4C9 (BioGRID) [PMID 27248496, 30804502]; HASPIN (IntAct/BioGRID) [PMID 32707033]; HDAC1 (BioGRID) [PMID 34709266].
AHNAK interacts with HDAC2 (BioGRID) [PMID 30737378]; HDAC6 (BioGRID) [PMID 35676659]; HDLBP (BioGRID) [PMID 36244648]; HMGB1 (IntAct/BioGRID) [PMID 29721183]; HNRNPAB (BioGRID) [PMID 26344197]; HNRNPD (BioGRID) [PMID 22939629, 26344197]; HNRNPDL (BioGRID) [PMID 26344197]; HNRNPH1 (BioGRID) [PMID 26344197, 35831314]; HNRNPM (BioGRID) [PMID 35831314]; HSD17B3 (IntAct/BioGRID) [PMID 28514442]; HSPA1A (BioGRID) [PMID 32687490, 35831314]; HSPA1B (BioGRID) [PMID 32687490, 35831314]; HSPA5 (IntAct/BioGRID) [PMID 26496610]; HSPA7 (BioGRID) [PMID 32687490, 35831314]; HSPA8 (BioGRID) [PMID 32687490]; HSPA9 (BioGRID) [PMID 26344197, 33961781, 35831314]; HSPB1 (BioGRID) [PMID 26344197, 35831314]; HSPD1 (BioGRID) [PMID 35831314]; ING2 (IntAct/BioGRID) [PMID 28514442]; INPPL1 (BioGRID) [PMID 35271311]; ISG15 (BioGRID) [PMID 16009940, 33024031]; ITK (IntAct/BioGRID) [PMID 30021884]; JADE3 (IntAct/BioGRID) [PMID 30021884]; JSRP1 (IntAct/BioGRID) [PMID 26186194, 28514442]; KATNIP (IntAct) [PMID 26714646].
AHNAK interacts with KBTBD4 (BioGRID) [PMID 33417871]; KCNK3 (IntAct) [PMID 36012204]; KDM1A (BioGRID) [PMID 34709266]; KIF14 (BioGRID) [PMID 31586073]; KIF20A (BioGRID) [PMID 31586073]; KIF23 (BioGRID) [PMID 31586073]; KLHL40 (BioGRID) [PMID 24960163]; LASP1 (BioGRID) [PMID 26344197]; LIG4 (BioGRID) [PMID 35831314]; LIMA1 (IntAct/BioGRID) [PMID 26496610]; LOXL2 (BioGRID) [PMID 31409639]; LRRC31 (BioGRID) [PMID 33005030]; LRRK2 (IntAct/BioGRID) [PMID 30021884]; MAPT (IntAct) [PMID 26269332, 35063084]; MCM2 (BioGRID) [PMID 25963833]; MCM7 (IntAct) [PMID 23764002]; MED4 (IntAct/BioGRID) [PMID 25281560]; MEOX2 (BioGRID) [PMID 32296183]; METTL14 (IntAct/BioGRID) [PMID 29507755]; MMGT1 (BioGRID) [PMID 27342126]; MOB3C (BioGRID) [PMID 37536630]; MORC4 (IntAct/BioGRID) [PMID 30021884]; MTA2 (IntAct/BioGRID) [PMID 31980649]; MTHFD1 (IntAct/BioGRID) [PMID 30021884]; MYC (IntAct/BioGRID) [PMID 21150319, 29467282, 35013218, 36424410].
AHNAK interacts with MYH9 (IntAct/BioGRID) [PMID 26496610]; MYL6 (BioGRID) [PMID 26344197]; MYO19 (IntAct/BioGRID) [PMID 26496610]; NAA40 (BioGRID) [PMID 33916271]; NAPA (IntAct) [PMID 28877994]; NAPG (IntAct) [PMID 28877994]; NCBP1 (IntAct) [PMID 32960270]; NCBP2 (IntAct) [PMID 32960270]; NDN (BioGRID) [PMID 32529326]; NOL9 (IntAct/BioGRID) [PMID 25416956]; NR2C2 (BioGRID) [PMID 30463901]; NUDCD1 (IntAct) [PMID 29021621]; NUDT12 (IntAct/BioGRID) [PMID 30021884]; NUPR1 (BioGRID) [PMID 32780723]; NXF1 (BioGRID) [PMID 22658674]; OBSL1 (BioGRID) [PMID 24711643]; OR10H1 (IntAct/BioGRID) [PMID 30021884]; OXCT1 (BioGRID) [PMID 26344197]; PABPC1 (BioGRID) [PMID 35831314]; PAICS (BioGRID) [PMID 35831314]; PCBP1 (BioGRID) [PMID 35102251]; PCDH7 (BioGRID) [PMID 36762613]; PCDHGC3 (IntAct/BioGRID) [PMID 28514442]; PCK2 (IntAct/BioGRID) [PMID 28514442]; PDIA3 (BioGRID) [PMID 35831314].
AHNAK interacts with PER2 (BioGRID) [PMID 35122331]; PHF21A (BioGRID) [PMID 34709266]; PHGDH (IntAct) [PMID 28877994]; PHLPP1 (BioGRID) [PMID 33397691]; PIH1D1 (BioGRID) [PMID 28515276]; PINK1 (BioGRID) [PMID 31300519]; PLEC (IntAct/BioGRID) [PMID 27173435]; PLEKHA4 (BioGRID) [PMID 31091453]; PLEKHA7 (IntAct) [PMID 28877994]; PLEKHG3 (BioGRID) [PMID 33961781]; PLOD1 (BioGRID) [PMID 35831314]; PLOD3 (BioGRID) [PMID 33961781]; PML (BioGRID) [PMID 34795231]; PMS1 (IntAct/BioGRID) [PMID 28514442]; PNPLA3 (IntAct/BioGRID) [PMID 30021884]; POLH (IntAct/BioGRID) [PMID 28514442]; POT1 (IntAct/BioGRID) [PMID 21044950]; PPIP5K2 (IntAct/BioGRID) [PMID 27173435]; PPL (BioGRID) [PMID 33961781]; PPP1CB (IntAct/BioGRID) [PMID 26496610]; PPP1R9A (BioGRID) [PMID 33961781]; PPP3CB (IntAct/BioGRID) [PMID 27880917]; PPT1 (BioGRID) [PMID 26217791]; PRC1 (BioGRID) [PMID 31586073]; PRKN (BioGRID) [PMID 35509820, 35987950].
AHNAK interacts with PRPF8 (BioGRID) [PMID 28515276]; PRRC2C (BioGRID) [PMID 35831314]; PRX (IntAct/BioGRID) [PMID 30021884]; PSME3 (BioGRID) [PMID 26344197]; PYCR2 (IntAct/BioGRID) [PMID 28514442]; RAF1 (BioGRID) [PMID 36244648]; RBM15 (IntAct/BioGRID) [PMID 30021884]; RCOR1 (BioGRID) [PMID 34709266]; RFPL2 (IntAct/BioGRID) [PMID 28514442]; RHBDD1 (BioGRID) [PMID 31177093]; RHBDF2 (BioGRID) [PMID 31177093]; RICTOR (BioGRID) [PMID 35973513]; RNF123 (BioGRID) [PMID 29676528]; RNF38 (BioGRID) [PMID 30836988, 35568845]; RNF4 (BioGRID) [PMID 29180619]; RNF41 (BioGRID) [PMID 29560723]; RPA1 (BioGRID) [PMID 24332808]; RPA2 (BioGRID) [PMID 24332808]; RPA3 (BioGRID) [PMID 24332808]; RPF2 (IntAct/BioGRID) [PMID 30021884]; RPL14 (IntAct/BioGRID) [PMID 30021884]; RPL23A (IntAct/BioGRID) [PMID 30021884]; RPN1 (IntAct) [PMID 28877994]; RPRD1B (IntAct) [PMID 28877994]; RPSA (IntAct) [PMID 28877994].
AHNAK interacts with RRBP1 (IntAct/BioGRID) [PMID 28877994, 35831314]; RSPRY1 (IntAct) [PMID 28877994]; RTRAF (BioGRID) [PMID 26344197]; RUVBL1 (BioGRID) [PMID 26344197]; S100A10 (IntAct/BioGRID) [PMID 23415230, 30021884, 35831314]; S100B (BioGRID/HPRD) [PMID 11312263]; SAFB (IntAct) [PMID 28877994]; SDC1 (IntAct/BioGRID) [PMID 28514442]; SDC4 (IntAct) [PMID 28877994]; SEC13 (IntAct) [PMID 28877994]; SEC16A (BioGRID) [PMID 26344197]; SEC23A (IntAct) [PMID 28877994]; SEC23B (IntAct) [PMID 28877994]; SEC24C (IntAct) [PMID 28877994]; SEH1L (IntAct) [PMID 28877994]; SEMA7A (IntAct) [PMID 28877994]; SEPHS1 (IntAct) [PMID 28877994]; SEPTIN2 (IntAct) [PMID 28877994]; SEPTIN7 (IntAct) [PMID 28877994]; SERPINH1 (IntAct) [PMID 28877994]; SET (IntAct) [PMID 28877994]; SETD1A (IntAct/BioGRID) [PMID 28877994, 31076518]; SF1 (IntAct) [PMID 28877994]; SFPQ (IntAct) [PMID 28877994]; SGF29 (IntAct) [PMID 28877994].
AHNAK interacts with SGTA (IntAct) [PMID 28877994]; SH3GL1 (IntAct) [PMID 28877994]; SH3KBP1 (IntAct) [PMID 28877994]; SHKBP1 (IntAct) [PMID 28877994]; SIPA1L3 (IntAct) [PMID 28877994]; SIRT7 (BioGRID) [PMID 22586326]; SKI (BioGRID) [PMID 25670202]; SLBP (IntAct) [PMID 28877994]; SMN1 (IntAct) [PMID 28877994]; SMN2 (IntAct) [PMID 28877994]; SMTN (IntAct) [PMID 28877994]; SNCA (BioGRID) [PMID 36634849]; SNRNP70 (IntAct) [PMID 28877994]; SNW1 (IntAct/BioGRID) [PMID 20467437, 28877994, 35831314]; SNX9 (IntAct) [PMID 28877994]; SORBS1 (IntAct) [PMID 28877994]; SORBS2 (IntAct) [PMID 28877994]; SPDL1 (BioGRID) [PMID 30258100]; SPINT1 (IntAct) [PMID 28877994]; SPTAN1 (IntAct) [PMID 28877994]; SPTBN1 (IntAct) [PMID 28877994]; SQSTM1 (IntAct/BioGRID) [PMID 28877994, 30581152]; SRC (IntAct) [PMID 28877994]; SRRM2 (IntAct) [PMID 28877994]; SRRT (IntAct) [PMID 28877994].
AHNAK interacts with SSR1 (IntAct) [PMID 28877994]; ST14 (IntAct/BioGRID) [PMID 30021884]; STAU1 (BioGRID) [PMID 36232890]; STIP1 (BioGRID) [PMID 26344197]; STMN1 (BioGRID) [PMID 26344197]; STOML2 (IntAct) [PMID 28877994]; STON2 (IntAct) [PMID 28877994]; STRN (IntAct/BioGRID) [PMID 26496610]; SUMO2 (BioGRID) [PMID 19394292, 32786267]; TANK (IntAct/BioGRID) [PMID 30561431]; TARDBP (BioGRID) [PMID 20020773]; TARS1 (BioGRID) [PMID 26344197]; TIPARP (BioGRID) [PMID 35439318]; TMEM184A (IntAct/BioGRID) [PMID 30021884]; TMPO (BioGRID) [PMID 28902428]; TOLLIP (BioGRID) [PMID 33545068]; TOP3B (BioGRID) [PMID 35748872]; TP53 (BioGRID) [PMID 30503554]; TRIM25 (BioGRID) [PMID 29117863]; TRIM37 (BioGRID) [PMID 33194618]; TRIM67 (BioGRID) [PMID 36215168]; TUBA1C (IntAct/BioGRID) [PMID 26496610]; TXNIP (BioGRID) [PMID 27437069]; U2AF2 (BioGRID) [PMID 26641092]; UBE3A (BioGRID) [PMID 29511261].
AHNAK interacts with UBE3C (BioGRID) [PMID 30503554]; USP14 (IntAct/BioGRID) [PMID 28514442]; USP2 (BioGRID) [PMID 33074477]; USP7 (BioGRID) [PMID 36243803]; VARS1 (BioGRID) [PMID 26344197]; VDAC2 (IntAct/BioGRID) [PMID 30021884]; VIRMA (BioGRID) [PMID 29507755]; WEE2-AS1 (BioGRID) [PMID 36123327]; XRCC4 (BioGRID/HPRD) [PMID 15177040, 35831314]; YAP1 (BioGRID) [PMID 25796446]; YARS1 (BioGRID) [PMID 26344197]; YTHDC1 (IntAct/BioGRID) [PMID 30021884, 34048709]; YWHAH (IntAct/BioGRID) [PMID 36931259]; YWHAZ (IntAct) [PMID 15161933]; ZBTB18 (IntAct) [PMID 35800763]; ZCCHC9 (BioGRID) [PMID 33961781]; ZNF131 (BioGRID) [PMID 26841866]; ZNF517 (IntAct/BioGRID) [PMID 28514442]; ZRANB1 (BioGRID) [PMID 35944360].
AHNAK is affected by calcium(2+) (IntAct) [PMID 3126079, 9886297, 11917092, 14681455, 22940583, 23275167 and 1 more].
AHNAK is in a complex with ANXA2 (IntAct/CORUM) [PMID 3126079, 9886297, 11917092, 14681455, 22940583, 23275167 and 1 more]; LIG4 (CORUM) [PMID 15177040]; S100A10 (IntAct) [PMID 3126079, 9886297, 11917092, 14681455, 22940583, 23275167 and 1 more]; XRCC4 (CORUM) [PMID 15177040].